Paraponera clavata: curated Gene Ontology annotations
Source: UniProt-GOA
Evidence codes: EXP inferred from experiment

extracellular region (cellular component, GO:0005576)
- P41736 (Glycyl-poneratoxin): located in, EXP PMID:1685424
